# Trim33 (tripartite motif-containing 33) (part 3 of 3)

Organism: Mus musculus
Source: TFLink, small- and large-scale evidence

Targets, continued:
Zc3h11a Kifbp Cstad Cldn34c1 Tbx21 Tmem178b Rbm5 Scfd2 Tlr5 Ccl25 Nudcd3 Neurl1b Ldlrad4 Copg1 Shpk Ddrgk1 Dctn1 Ndrg3 Smim8 Dcp1a Hs2st1 Skic2 Rundc3b Scimp Utp23
Etv6 Tmem11 Rps21 Sufu Psmd4 Gm10961 3110001I22Rik Zfp507 Samd10 Atp6v1g2 Lsm14b Trp53rka Aarsd1 Cul3 Cenpk Tgm2 Mboat7 Ubr7 Hars2 Pcdh1 Anxa5 Azin1 Ddx10 Dars2 Dock6
Naa60 Rnf26 Rmnd1 Acot13 Coro1a BC048507 Rmnd5b Denr Mcfd2 Serinc1 Tpcn1 Rccd1 Or9s23 Pias1 Oas2 Phactr4 Get3 Rnf4 Mapk8 Prpf39 Sphk1 Sacs Coq6 Zfp688 Brd10
Zfand2b Tnfrsf11a Fcgr1 Dcstamp Ribc1 Atf1 Atp11c Fam120a Calm2 Gusb Lipe Ccdc134 Elk1 Ino80e Gorab Clip1 Kifc3 Rhot1 Akap11 Itpr2 Coq2 Dapk2 Zzef1 Mex3d Lrrc14
Ccp110 Tbc1d22a Rps6ka5 Tnks2 Mrpl32 Slc25a44 Fpr1 Naprt Arl6ip4 Diaph2 Coxfa4l3 Lrrc3c Smap1 Wdr74 Mien1 Frs2 Spr Spryd4 Srprb Ing3 Bmp2k Rfx1 Med27 Pgpep1 Arhgef6
Ghrh Swsap1 Eif3k Letmd1 Kcnk13 Fv1 Arhgef10l Ercc8 Cerk Cass4 Cd3g Aldoc Dph6 Ahi1 Zfp639 Il13ra2 Dram2 Erp29 Nthl1 Galnt9 Oxa1l Gnpda1 Gpr84 Slc44a3 Pabpc4
Rala Ppp1r11 Man2c1 Ksr1 Rchy1 Dcxr Trim45 Edem2 Naif1 Hnrnpf Zfp874b Rad54b Calhm6 Mical3 Hacd4 Ddb2 Chchd1 Yy1 Syt2 Ggps1 Wdr45 Itch Ascc1 Gins3 Tmem260
Ubxn4 Zfyve21 Smim12 Zfp426 Ints5 Spidr Osbpl11 Itga6 Acadsb Ptgs2 Tfg Atf6b Cdcp2 Fdft1 Zfp276 Bmp7 Plp2 Ugt8a Cadm4 Ssbp4 Clic4 Vmac Zfp524 Dlg4 Otud6b
Ldlrad3 Spice1 Zfp148 E2f2 Clec10a Mkrn3 Tor4a Phf14 Frmd8 Wdr18 Cox5a Tdrkh Cenpf Slc4a2 Yju2b Insig1 Sfpq Kifc5b Gramd2a Adgrg1 Ier5 Atp5f1d Epas1 Rp2 Usp39
Myo5a Inhca Fgd5 Adrb2 Mtln Tbc1d5 Hk1 H2bc7 Mrps21 Ago1 Sptan1 Zfp420 Tut7 Rpl13a Sra1 Slc23a2 Mob1a Lbr Bscl2 Rps7 Myadml2 Nkrf Scd4 Vps11 Rad50
Itga4 Ube3b Ankrd12 Rars2 Dclre1a Wnt6 Eri2 Dip2c Arih2 Cyba Sox1 Tead2 Larp7 Dync2li1 Pbk Cacfd1 Slc35e1 Impa2 Lrrc42 Ppp1r3d Fbxo25 Ldhb Ap3b1 Tmem248 Snx17
Elovl6 Pik3r5 Zfpm1 Ncoa7 Lrrc46 Mrps23 Yars1 Xpc Rapgef4 Znhit2 Siah1a Epc1 Fbxl9 Kcnip2 Dnajb1 Nipsnap3b Prkacb Cacna1s Wrap73 Zwint Stmn1 Gm5150 Dux Osbpl2 Ncstn
Tmem87b Clec4a3 Polrmt Dpp7 Mrpl12 Zbtb9 Pam16 Acadm Gfpt1 Stpg4 Atg3 Prdm1 Strada Vars1 Tk1 Snx14 Ecsit Man1a2 Cog2 Zbtb22 Tgfbrap1 Cyc1 Fndc3a Bod1 Trf
Dpp9 2310057M21Rik Rwdd2a Nubp1 Caml Pusl1 Kctd5 Sh3bp5 Nudt16l1 Btbd7 Pole Fam174c Gda Kmt2b Ap3s1 Nhp2 Hmgxb3 Zfat Ubxn2b Dcaf1 D5Ertd579e Edc4 Dsn1 Fkbp5 Sel1l
Cysrt1 Spag16 Nfam1 Ppp2r5b Duoxa1 Cyb5d1 Rnf213 Map3k9 Ccdc163 Gm20422 Ubxn8 Ccno Trim56 Dennd4a Ehd1 Rorc Myo1g Mrgbp Anxa1 Prkaca Zfp346 Ubxn1 Mvd Gmppb 4933424G06Rik
Donson Map1lc3a Zbtb20 Zfp566 Loxl3 Entpd6 Sema4b Zfp784 Irs2 Fam229b Ctbs Pcp4 Gucd1 Rabgap1l Vwf Bcap31 Ago4 Ssbp1 Dnal4 Rassf7 Hectd2 Pcna Slc30a4 Lrrc63 Hook2
Tex22 Slc22a5 Slc38a12 Tbce 1700069L16Rik Dph3 Usp33 Crispld2 Cisd2 Ube2v1 Ctsz Tmem161a Rpl13 Ddhd2 Plcb4 Pafah1b3 Prss38 Pdzd7 Agap1 Pum3 Dhcr7 Nt5m Csnk2b Dcaf11 Ulk4
Card11 Fam185a Mrps5 Mef2c Use1 Txndc16 Hipk4 Zc3h18 Rnf38 Slc25a38 Tas1r1 Vps33b Rpl21 Zdhhc16 Atp5pb Lmo4 Ubac2 Col15a1 Mtg2 Foxa1 Col18a1 Hyal2 Ttll10 Ctnna2 Zbtb5
Adap1 Cblb Dmac2 Zfp558 Slc45a3 Vamp2 Fam234b Fdx2 Tsr3 Khnyn Mrps31 Tmem87a Rad51ap1 Or5v1 H13 Rdh1 Spata32 Arhgef39 Nans Cep63 Kremen1 Rrp12 Mprip Armc6 Triap1
Tubgcp4 Mr1 Ankra2 Tmc8 Tfb1m Ufl1 Nipsnap2 Apbb2 Tiprl Gata3 Cnbd2 Dnajc1 Myo18a Focad Umad1 Macir Ecd Sectm1b Gpatch8 Tnfsfm13 Ppp4r2 Nfatc2ip Rab35 Fbxo36 Aars1
Lpxn Rbbp4 Traf2 Lcmt2 Fbxl14 Xab2 Acot8 Srcin1 Trmt10a Dazap1 Esd Gpbp1 Tmem9 Mvk Zbtb44 Rpusd3 Blcap Fam111a Txndc15 Irf2bpl Aco1 Gm42957 Ogfod1 Pygo2 Fbxo9
Csf1r Ankmy2 Vps37c Serpinb12 Ctc1 Anapc7 Pacsin2 Lrrc45 Tnpo2 Las1l Lonp1 Prop1 St6gal1 Pts Lyrm9 Rsu1 Niban1 Reep4 Rassf3 Gmeb2 Dnaja4 Bzw1 Klhl17 Tmem222 Acaa2
Dr1 Slx4 Gm13547 Mdm4 Cntnap3 Map3k12 Prickle1 Zfp84 Tomm20 Slc43a2 Ric1 Rnf146 Npr1 Cpne8 Slc30a7 Gm10778 Stard5 Serbp1 Atosa Kat6a Mttp Zfp111 Nars1 Slc8b1 Ggn
Armc2 Wbp1l Zfpl1 Naa40 Ccdc86 Wdr35 Socs1 Fut2b Utp14a Rab24 Tmcc2 Rgs20 Itgb8 Exoc5 Gm12258 Mroh8 Cenpt Arfgef2 Ddx19b Spryd7 Ing4 Mto1 Calml4 Cs Yrdc
Ankle2 Il18rap Eif3l Cd44 1700003F12Rik Ms4a6c Tsfm Tnni3 Fastk Ptges3 Chmp7 Sack1d Dnajc15 Ppp2r2d Dnajc11 Hic2 Ndufs7 Slx1b Fpgt Zc3h15 Cenpi Garnl3 Tle1 Sbsn Mgrn1
Fam114a2 Deaf1 Pgm2 Pstpip1 Fancf Mea1 Rnaseh1 Gm21985 Pdk1 Ankrd54 Sar1a Cpt1c Lefty1 Ttc9c Pdlim7 Ppdpf Rnf114 Ckb Ppig Cnot7 Gxylt1 Dnah6 Gnas Opn3 Med14
Xpr1 Pkp2 Ifi35 Ppm1g Agps Clk4 Tent4b Rwdd3 Zbtb21 Map3k8 Ubqln2 Bud31 Hoxc10 Bub3 Actl6a Ddhd1 Arl8b Xpnpep2 Pif1 Spa17 Dnaja2 Spty2d1 Adgrl2 Atp6v0b 6430550D23Rik
Mrnip Or10aa1 Alad Prim2 Trappc14 Ptger2 Tmem201 Gfra1 Eef2k Cdk7 Frg2f1 Mrpl16 Gpr162 Lpar5 Zcchc7 Scai Aqp3 Arsk Gm527 Sdc4 Pfdn2 Ankrd9 Adhfe1 Samhd1 Zfp595
Col26a1 Rpe Wrnip1 Ppp1r12b Ss18l1 Tmem179b Qrsl1 Cox6a1 Mfn1 Bsg Cyfip2 Pspc1 Ccdc32 Peli1 Atat1 Bptf Tnip3 Csf2ra Ncf1 Rexo2 Chaf1a Csf2rb Trim44 Abhd10 Cd300lb
Inf2 Emc1 Gabpb2 Gspt1 Zfp160 P4hb Ak1 Gsk3a Cdiptos Msi2 Ccdc63 Trappc13 Psrc1 Mettl18 Tmem176a Nme2 Spef1l Zfp644 Slc25a13 Mettl17 Dlgap4 Pde6a Stk38l Arsb Mtif3
Tmem167b Syngap1 Mlec Cby1 Afg1l Tomt Zfp609 Alkbh6 Pcbp1 Tceanc Scarb2 Kif17 Rgs14 Egln1 Akna Arcn1 Klhdc3 B4galt7 Mapre1 Zfp799 Cep295nl Zfp365 Rnf31 Mcu Gsk3b
Fam124a B9d1 Abcb7 Map4k1 Csnk1g3 Ndor1 Znhit1 Tasor Ufsp2 Faap100 Mrpl22 Serpinb7 Hk3 Ccar2 Pam Gpbp1l1 Spopl Tsku Fam98a Zeb2 Brap Arf1 Nbas E030018B13Rik Hnrnpa1
Mtmr4 Slc38a1 Arrdc3 Birc5 Ttc4 Fbxo44 Atrx Vps8 Snx7 Dok1 Fam91a1 Pitpnc1 Ttk Airim Csk Tmc3 Trip10 Atp2a1 Gm20695 Gne Arhgap11a Polr2m Tfdp1 Nova1 Clcn3
Evi2b Icmt Lmo2 Grsf1 H2ac13 Kdm1a Psmd11 Cad Idua Sulf2 Polr2h C3 Ighj2 Zfp446 Sel1l3 Kiaa0895 Fam162a Manbal Nsmf Frmd6 Vamp4 Cstf2 Sntb1 Kdm6a Cercam
Pank3 Setmar Rmnd5a Rpl14 Mcmbp Arsg Prss50 Psmf1 Nfu1 Tigd2 Mov10 Ppp3cc Mreg Bag6 S100a2 Klf10 Dtd2 Spx Il18r1 Morn1 Wdr93 Flvcr2 Exoc2 Cpsf6 Ythdf1
Pot1b Sapcd2 Trpv2 Slc17a5 6430548M08Rik Fbxo11 Gm7008 Lta4h Ndufa1 Tspyl4 Pdk3 Tle6 Atic Tcf4 Mrps6 Map1a Stard10 Ndufa7 Pou6f1 Camk1 Fam53c Snrnp200 Rad54l2 Vrk1 Rce1
Cfap184 Khdrbs1 Klhl10 Rap2a Rtn3 Pigp Lgals7 H2ac18 Alcam Mylip Csnk1a1 Mthfsd Usp3 Nagk Nup58 Tasor2 Nr4a3 Mrps18c Tnfrsf8 P2ry6 Rapgef5 Ifrd2 Mrpl51 Actr3 Rilp
Dcaf6 Adipor2 Mettl8 Tox2 Cyp4v3 Rhot2 Cbarp Micu1 Tcp1 Pnisr Hoxa7 Tgfb3 Tbata Nek3 Map2k4 Gm10797 Ganc Igtp Mob2 Trmt6 Rbm4b Lhx6 Gclm Bcas2 Klhl41
Rpl27 Efcab9 Ufsp1 Gnb1 Slc16a3 Vps29 R3hdm4 Atp11b Nacc1 Vkorc1 Borcs6 Uba52 Krtap10-29 Slc12a2 Nfkbie Psmb3 Zfp91 Snap29 Wfs1 Alg10 Rpl30 Ctla2b Spata2l Fam135a Pfkl
Elp5 Tnfaip1 Klrb1b A630001G21Rik Crygn Vps9d1 Luc7l3 Yipf4 Zfp319 Mad2l1bp Mtpap Rpl17 Tet1 Ttc14 Lat2 Acyp1 Irak3 Ssr1 Map4k5 Kif3b Prpf4b Pcgf5 Serpinc1 Uck2 Plbd2
Zfp661 Atp6ap1 Foxa3 Esrp1 2610318N02Rik Psg16 Fam131b Taf15 Rps6ka3 Ctsl Uchl3 BC024978 Mrc2 Get1 Fbxl12 Hs6st1 Brd9 Socs5 Mid1 Gm11214 Lsm12 Gatad2a 9430069I07Rik Ttyh2 Smim13
Emc7 Ighmbp2 Rbm42 Ttc32 Prn Rpl5 Zfp712 Trp53bp2 Fgr Ppp6r3 Ndufaf2 Creld1 Mycbpap Thada Scn3b Fgl2 Patj Hic1 Zbtb3 Mrpl54 Kars1 Bsdc1 Dctpp1 Cramp1 Wdr44
Slc25a42 Ube2c Vti1b Ndel1 Mrpl20 Capza2 Hells Dhrs4 Gm28051 Kat7 Gid8 Parpbp Armc5 Dnttip2 Tpr Iffo2 Ak6 Rbfa Slc30a1 Thap11 Dhx9 Ormdl3 Atp5mf Bloc1s2 Cd93
Abcf3 Ociad1 Podnl1 Repin1 Mpc2 Gtf3c6 Spata3 Cox6b1 Chrne Il4i1 Kcna7 Psmc4 Rnf41 Ark2n Zfp598 Rcbtb2 Nup93 Oaz2 Fuca1 R3hdm1 Pxmp4 Ptges3l Dgcr2 Rttn Sepsecs
Aff1 Pip4k2a Mcm10 Calr3 Dock4 Sptlc2 Cep192 Polr1h Vps26b Rtn4ip1 Tspan32 Cops3 Inpp5k Traf3ip3 Dbt Fignl1 Clint1 Aars2 Zfp287 Ca13 Med19 Farsb Ppif Tmem220 Atad5
Mtus1 Sh3glb1 Lrp11 Xrn2 Oxr1 Cmtm8 Iqcc Rps16 Dmpk Iqcb1 Pex19 Atp11a Shmt1 Mei4 Fitm2 AY074887 Kansl1 Stom Cog3 Cdc25b Brcc3 Secisbp2l Arrdc1 Ccdc28a Muc2
Cyb561a3 Hdhd2 Trim30b Dab2 Qtrt2 Ipo5 Swi5 Gm20479 Pop4 Fam161b Rasl2-9 Dhrs13 Zfp777 Aaas Cxcr5 Clock Bet1 Stk32c Cdc5l Ndufb3 Higd2a Mast1 Slc6a8 Cyb561 Zfp568
Vps13c Eif4a3 Rrp8 Plat Asphd1 Sp5 Maff Nufip1 Mrps14 Preb Syn3 Cplane1 Fbxo30 Mov10l1 Maea Agtpbp1 Calm3 Tubgcp6 Nol9 H2az1 Gemin7 Kifc1 Lancl1 Grk5 Ypel5
Cimip4 Pkp4 Fkbp6 Vrk2 Slc30a3 Ppp2r1a Nicn1 Npl Utp11 Setd3 Ndufa13 Ube2w Tstd2 Cdc42se2 Slc25a51 A530084C06Rik Cdk5rap1 Qsox2 Glmp Exo5 Extl2 Fam219a Ncoa4 Bank1 Gm6658
Elovl7 Kxd1 Ftdc1 Mcm2 Upf2 Cdc123 Sh3gl1 Ptpn7 Etv3 Eef1akmt1 Gng5 Selenom A830005F24Rik Tbl1x Wipi1 Gaa Traf1 Nfkb2 Agpat5 Ndufs8 Atp1b2 Psmd10 Eci1 H1f1 Vangl2
Lpar6 Tbp Rab29 Mapkapk5 Usp2 Gla Six5 Psmb9 Fbxl17 Rab11fip1 Ntan1 Rprd1b Cers4 Gabpa Ctps1 Kif1c Invs Cul2 Usp16 Creb1 Eif2b1 Vwa8 Slc25a30 Asb8 Mars1
Phkg1 Ccdc50 Hnrnpab Aoah Nsd3 Adarb2 Tnfrsf22 Zdhhc2 C1d Tomm7 Nfia Nlrp10 Psat1 Sergef Dynlt4 Msh4 Dnttip1 Stk11 Commd10 Cd74 Sdk1 Eri1 Trdmt1 Sh3bp2 Isy1
Shfl Txlna Cnot8 Mboat2 Emp1 Ighv8-4 D130043K22Rik Eid2b Zfp942 Yae1d1 Nit1 Efhc1 Kdm2b Or52b3 Eepd1 Ywhae Daglb Qrfpr Gm3468 Nsmce1 Tspyl5 Pin1 Tatdn2 Psap Pdcd2l
Zc3hc1 Mrpl21 Tbc1d12 Sae1 Med30 P2rx2 Trmt112 Ap3s2 Cse1l Larp4 Mettl22 Rfc3 Ankrd34a Ebi3 Gstm7 Myrf Lrmda Fgd2 Gfod2 Atp2c1 Cpeb3 Ncbp3 Lrrc61 Hsp90b1 Tmem51
Nav2 Eif5a Cimap1b Cip2a Frrs1 Helb Yeats2 Ctif Tecr Rab14 Rcn1 Rufy3 Elovl2 Braf Tesmin Selenop Lap3 Unc13a Tyrobp Mrpl3 Chpf2 Got1 Hlcs Gpr35 Tcp11l2
B4galt5 Usp30 Fgd3 Ebag9 Trav15-1-dv6-1 Smtn Aurkaip1 Slc10a3 Rasl11a Tomm40l Nde1 Popdc2 Mterf3 Bahd1 Pdxp Acrbp Rbm39 Tmem242 Bicdl2 Slc25a26 Nfil3 Heatr5b Lsm4 Irf2bp2 Gns
Stra6 Zfp764l1 Mink1 Zfp579 Rbl1 Psmc5 Spata2 Pck2 Rnf25 Lmbrd2 Zfp157 Mideas Cbll1 Ppp1r18 Lrrc8a Vps35l Dop1a Usb1 Smok2a Zfp382 Safb2 Vav2 Tab1 Ppp2r2a Ppil1
Dmxl2 Wars2 Cttnbp2nl Mier3 Tbcc Cdc42bpb Haus5 Wdr73 Stard9 Rxra Atp5po Pax6 Son Ttll11 Atp8b4 Snrpe Nfyb Gm20503 Tmem43 Calcoco1 Aqp8 Scaf1 Tlr6 Ly86 Cdk2ap1
Rtn2 Mettl14 Mtmr9 Leprotl1 Gna12 Gm20661 Nup133 Pkd1 Bcl2l11 Gstm1 Zfp811 Vgf Zfhx2 Or8b55 Aldh9a1 Taok1 Fyb1 Tbc1d14 Samd9l Tln1 Rpl31 Prrc1 Rbsn Cfap58 Cfap36
Golga5 Lztfl1 Odad3 Chd2 Abca1 Caprin2 Phf13 Map3k5 Heatr5a 1700029H14Rik Zkscan2 Slc36a1 Nkain1 Hadha Mettl26 Kcnmb4 Olfm1 Enoph1 Sec61a1 Rab11fip5 Fbrsl1 Dennd1a Bcat2 Mettl5 Asns
Slc25a23 Pithd1 Dusp28 Kcna3 Napepld Zmym5 Atad2 Fblim1 Gtsf1 Naga Efna1 Exoc1 Dnajc3 Tulp3 Kcnk9 Zfp46 Atm Ap2a1 Azi2 Herpud2 Ccsap Slc33a2 Tlcd3a Klc3 Ints6l
Hcar2 Atp5pf Dnah2 Traf6 Sh3bp1 Ubtd2 Cdkn2a Scaf4 Zmiz1 Ctdspl Ca2 Cep290 Tnfrsf25 Tex261 Snf8 Tdrd3 Atxn1 Pi4k2a Rrp9 Pih1d1 Ccl12 Ube2a Hnrnph3 Cdca4 H1f3
Nfatc2 Ppm1h Peak1 Cfap97 Mmp9 Ap1ar Tada3 Cpeb2 Gtpbp6 Akt1s1 Nsg2 Syngr2 Pwwp2a Glrx2 Zfp119b Alpk2 Miga2 Fdxr Fan1 Rpl41 Mecp2 Mtres1 Ccdc138 G3bp2 Tifa
Lsm1 Ppp1r3c Ccdc192 Taz Fabp7 Rbak Cfp Polr3b Prpf8 Rbpj Rap1a Slc2a8 Qng1 Trim26 Klhl3 Gtf2ird2 Nr1d2 Chpf Map2k7 Nccrp1 Nosip Gtpbp4 Fstl3 Siral2 Rigi
Naxd Atp5mk Tpp2 Tbc1d19 Mphosph9 Gan Trappc9 Usp32 Tmem42 Slc25a4 Aldh3a2 Rhpn2 Ensa Prrc2c Cln3 Sars2 Slfn1 Sestd1 Pdcl3 Rtn4 Timp3 1700129C05Rik Arhgap12 Crot Tmtc3
Snrpd1 Hspb9 Suds3 Rpl9 Dennd4b Wdr81 Mcf2l Nuggc Plb1 Taf12 Ass1 Slc41a1 Pigv Ints12 Gm28043 Ganab Tut1 Stpg2 M6pr Cmip Inca1 Sike1 Spg21 Grap Akt1
H2-Q7 Slc9b2 Isg20 Zscan20 Tax1bp1 Ranbp1 Spmip2 Tbl3 Gps1 Zfp275 Lyrm7 Luc7l Stau1 Gmpr Ppp1r14b Lamb3 Chic2 Eif6 Ppp5c Tdg Cep170b Ift20 Wdr13 Mvp Ogfr
Man2a2 Zfp771 Abcb6 Mad1l1 Septin2 Mmp8 Adrm1 Oaz1 Ccz1 Srebf2 Pabir1 Tnfsf14 Zfp846 Gins4 Sag Sumo1 Abhd13 Smyd4 Mtch1 Slc71a2 Fbxl19 Dnai2 Rnf227 Mphosph10 Dlst
Mbd3 Arhgef37 Zfp219 Rilpl2 Phpt1 Pigl Tmco6 Ankrd60 Sp9 Ube2h Agpat4 Brd3 Sec22b Ddx47 Kdm4a Matr3 Cyth3 Retreg1 Trpm1 Ndc1 Pdgfb Tgif2 Bcl7b Fzd3 Pla2g6
Evi5 Ctnnd1 Nolc1 Wdr5 Esco1 Man1b1 Dnaaf1 Flcn Sh3bgrl3 Ercc5 Tafa3 Lat Scgb1c1 Map3k7 Pigyl Zdhhc14 Chtf8 Hpgds Slc7a5 Ttc21b Itpa Tmem216 Exog Tm6sf1 Chid1
Ablim1 Camk4 Rgl3 Ndufb2 Zer1 Tgm1 Arpc2 Bcl2l12 Rab2b Adck5 Slc41a2 Kcnu1 Kcnh6 Zfp239 Gm17349 Uba3 Mus81 Etfb Ccdc158 Mcur1 Rac2 Gm28539 Slc26a6 Snu13 Ankzf1
Rnase4 Gys1 Cnot4 Arel1 Chek2 Ptges Stx8 Gm26920 Mertk Sat2 Plaat5 Snx22 Siglech Lrp1 Gm10384 Col11a2 Rtel1 Tial1 Rbm8a Ttc3 Arf2 Kmt2e Tdrd9 Ggct Ltbr
Gnaz Ist1 Hnrnpd Il1rn Plekha7 Mob3b Gpr157 Rsbn1 S100a3 Septin9 Uspl1 AA474408 Zfp94 Eif4b Mix23 Lamtor2 Pcgf6 Klhl7 Bcas3 Pbld1 Eea1 Spata20 Ncapg2 Ctu1 Txnl4b
Tmem258 Arf5 Tor2a Itfg1 Tsn Mgat4a Txnrd1 Dhx30 Lgr4 Plekhf2 Tbc1d8b H2aj Snap47 Kcnk6 Dnmt3b Ccnl2 Rnf170 Itgb1bp1 Zfp938 Dok4 Slain1 Bcl7c 9530068E07Rik Cenpb Atpaf1
Zfp473 Nabp2 Krcc1 Ube2m Zfp267 Bri3 Rfx5 Gzmb Fosl1 Chchd2l2 Bhlhe40 Mat2b Gm28036 Ralgps2 Hdac5 Nkapd1 Ggact Sqle Plekhm1 Ccdc88c Lrwd1 Casp3 Dennd5b Phf12 Czib
Rpl18a Eef2 Napsa Klra2 Fnbp1 Zfp747 Iqcg Prrg2 Tspan14 Ppp1r21 Supt20 Dmtf1 Fam133b Polb Cul9 Zfp65 Hoxa1 Ift38 Rpl37 Aff4 Usp45 Nit2 Cry1 Klc2 Glb1l
Ighj1 9130213A22Rik Zfp738 Mcm8 Tmod1 Hexim1 Sfxn4 Mro Sf3b4 Eif4enif1 Tubg1 Atxn3 Txn1 Rwdd1 Sec61b Lrrc8d Nupr1 Srr Rtraf Ints3 Ska1 Qser1 Fastkd5 Cd81 Epc2
Jagn1 Rbm26 Zfp850 Zfp106 Gm49486 Kbtbd8 Atp6v1b2 Nnt Atp6v0d2 Angptl4 Clns1a Nt5c Morf4l1 Camta2 Hexd Spire2 Apoe Cutc Ttc8 Ppp2r1b Wnt16 Il23a Dcaf8 Anapc2 Cep57
Klhl12 Orai3 Exosc1 Foxp4 Dnajc4 Pkm Ogfod3 Zfp746 Taf4 Psph Tmem198b Cetn3 Hmgb2 Cd5 Dock9 Tdrd5 Mtch2 Vps4b Tex2 Gmnn Micos13 Cfap210 Ptprj Btf3l4 Exosc8
Vhl Dnajc5 Pex11g Maml1 Clec4b1 Rassf8 Gm42674 Mrpl9 Glud1 Sh3pxd2a Vps13a Adi1 Ttll9 Mad2l1 Coq10a Qdpr Lhx1 Eif4g1 Ccdc62 Lnpep Lclat1 Exosc3 Znhit3 Ndufs2 Eftud2
Pdia3 Zfp266 Fam169b Ggnbp2 Slc12a6 Cttn Chil5 Ambra1 Emp3 Etnk1 Cryzl1 Dhrs7 Chst10 Ilf3 Eif1ax Ano10 Mrfap1 Tctn1 Lysmd3 Clec7a Taf13 Zfp592 Wscd2 Pacrg Adam15
Nlrp1a Wbp4 Rbbp8 Fn3krp Plxnd1 Arid4b Snrpb2 Enkd1 Zfp472 Snx1 Bltp3b Zfp707 Atp2c2 Casp9 Cgas Sh2d3c Phlpp2 Runx2 Chd4 Vps25 Zmpste24 Clp1 Fxyd5 Fancd2 Epha7
Ezr Pak4 Ubr5 Isl2 Fxyd4 Tspan5 Atf7 Cyp46a1 Cep89 Atg16l1 Slc24a5 Aco2 Tsc2 Rnf169 Exosc4 Myocd Gm9958 Gm20715 Lztr1 Lemd3 Ly9 Strip1 Vcpkmt Rhd Fcgr4
Rpl18 Prkd2 Alg1 Or2w25 Tprn Ap4b1 Sec11c Creg1 Aebp2 Zfp316 Zcchc14 Asxl3 Slc31a1 Camsap2 Tmem209 Fam117b Zfp956 Tfeb Dcun1d5 Slc6a19 Tubd1 Hspd1 Ppm1m Ip6k1 Hk2
Jade3 Gm4861 Epop Siah2 Nckap1l Polr1a H1f4 Sac3d1 Itpka Kdelr1 Abcb4 Bcl2a1d Slc25a40 Golga2 Trappc11 Nudt1 Minpp1 Ift27 Psmb6 Uqcrb Camk2d Gm10719 Nudt3 Rnf141 Psme3ip1
Thbs3 Tespa1 Letm2 Adam3 Nucb1 Cdv3 Tmed4 Gpatch1 Ints8 Lrrc74b Rabep1 Ube2d3 Mgarp Poglut1 Ero1b Hspa4l Tnk2 Slc35a4 Pebp1 Nbr1 Tspan4 Snrnp25 Ccn2 Samd15 Zfp422
Aifm1 Pomgnt1 Ranbp10 Plpp5 Urod Dglucy Tgds Timm9 Bcl6 Rubcn Adck1 Kif22 Srgap3 Rnf166 Dnpep Mettl25 Gcn1 P2rx7 Thap1 Ubac1 Gm10715 Susd1 Smpd4 Cdkn1b Ap4e1
Atp10d Txnl1 Wtap Svil Slc39a1 Ppp4c Man1a Srcap Tnrc18 Drc7 Ap1s1 Rlbp1 H2ac6 Rffl Ehd3 Copa Tle3 St3gal5 Cebpz Asap2 Ndufc2 Atraid Fgfbp3 Ssh2 Tmem218
Rab5a Babam2 Ubr2 Coxfa4 Ube2s Zswim6 Ddb1 Hoxc5 Mtco2 Tigd5 Dcun1d2 Slc37a3 Aatf Pmf1 Lrrc8b Ubox5 Cdk19 Arid1a Exo1 Ebpl Ramacl Phf11a Commd4 Rida Stard4
Ppp2ca Yif1a Ms4a6d Spag4 Slc29a3 Espn Rnf144b Inhba Rhebl1 Ciart Mndal Stk11ip Sf3a2 Adgrb2 Stxbp3 Ccdc40 Igkc Arhgap19 Odc1 Src Gdi2 Taf9 Dpagt1 Snapin Taf1
Ap2s1 Adpgk Sgsm1 Coprs Reep5 Toe1 Pla2g2e Cimip5 D930048N14Rik Mbnl2 Nutf2 Zfyve26 Ccny Tnfrsf26 Megf10 Ciapin1 Phf7 Atp1a2 Capn3 Wipi2 H2ac23 Fut7 Ints2 Ints13 Ms4a4c
Dcaf4 Plin2 Ccpg1 Arhgap10 Fzd5 Chd1l B3gat3 Mob3a Gpr146 Sfxn5 Plpp7 Nek8 Taf7 Plcg1 Wdr90 Usp37 Gna15 Zng1 Slamf9 Rnf115 Nup188 Pfdn1 Tpt1 Hspa1b Mtor
Rrm1 Map3k20 Eif2ak2 Mtnap1 Thop1 Ern1 Myl4 Hacd2 Oxct2a Kctd20 P2ry14 Desi2 Styxl1 Ss18 Exosc5 Ptrh2 Cdc14b Ncoa6 Nadsyn1 Mtmr14 Paqr8 Ssna1 Gng2 Abca14 Coa3
B3galnt2 Ccdc146 Rmc1 Snrpa Mettl21a Anks1 Tbc1d31 Klhl25 Arhgap15 Ankrd37 Mocs1 Cep68 Rasal1 Ybx2 Rin2 Klf2 Nfix Brme1 Dach2 Xntrpc Itgax Plekhm2 Thoc6 C2cd2 Nxf1
Colec12 Ccdc17 Rabgef1 Hras Dap Fermt3 Zbtb43 Slc60a2b Cd37 Nmt2 Slc30a6 Traf7 Tal1 Csrnp2 Orc3 Nsun7 Exoc4 Eef1g Sfi1 Psmd7 Mrpl24 Spsb3 Adat3 Ankfy1 Ndufa5
Atp9b Tstd3 Rassf1 Lpp Tmem186 Gpn3 Pak6 Stk35 Kpna4 Plau Lonp2 Setx Slc7a4 Atg4d Trabd Arhgap25 Mcub H2-T24 Zfp335 Faah Slc7a6os Zfp628 Pir Golga4 Pex11a
Ruvbl2 Arl3 Gm10549 Rpusd1 Abitram Degs1 Slc52a2 Tedc1 Fbxl5 Oser1 Pjvk Sorl1 Tmem135 Itgam Ogt Kdm3a Tti2 Oxsr1 Tra2a Cfap53 Ints10 Otub2 Med13 Ifnar1 Inip
Herpud1 Asnsd1 Stab2 Pigo Wdr25 Tardbp Ormdl1 Rnf145 Ptrh1 Tm7sf2 Eaf1 Ugp2 Hmgn2 Dyrk3 Clip2 Bloc1s3 Meiosin Trappc2b Slc9a1 Larp1b Gpatch4 Mllt11 Sla Trps1 Sik2
Ddx43 Dctn5 Prr12 Grb2 3110070M22Rik Ptger4 Slamf7 Rab10 Zwilch Ift81 Gmfg Gmds Ptpn1 Bcr Zfp747l1 Umps Arl9 Pianp Cmtm6 Ubxn11 Glg1 Septin10 Mospd3 Yap1 Eif3j1
Cox20 Znrf2 Egr2 Mib2 Set Ephb6 Wdr89 Brd2 Mpdu1 Rbm6 Mrpl36 Ppm1b Hcst Mmab Arid5a Tph1 Rai1 Rraga Tmed1 Msh3 Pef1 Pygo1 Marchf9 Ropn1l Pfn4
Mrpl37 Crip1 Zmynd8 Phf5a Skic8 Cib1 Mlf1 Ninl Rdh11 Slc35a1 Ifit1 Ppp2r5a Sh3kbp1 Lsm11 Emc3 Eif2s3x Kif1a Nipal1 Dcaf13 Bst1 Sell Psmc2 Rtn1 Wnt11 Fzd2
Setbp1 Il10ra Duox2 Tnpo1 Dcaf7 Ebna1bp2 Btnl9 Syt7 Polr2b Odaph Plek Slc6a6 Cdc26 Shq1 Mafb Hipk2 Gnpnat1 Lgalsl Tox4 Ccdc85c Ikbke Wdr43 Ipo7 Ptpn18 Poll
Smg8 Bcl11b Gad2 Pdpk1 Bcl3 Bcap29 Prpf18 Ypel2 Gadd45g Pard6a Sik1 Scaf8 Rps27l Nudt19 Eps8l1 Dnali1 Rnf20 Zfp773 Igsf6 Marchf1 Aim2 Kitl Rnf40 Skap2 Pdhx
Gm10644 Eif3d Fam174a Uqcrc2 Flna Rnf157 Trap1 Mif4gd Kif13b Tceanc2 Atf6 Phyh Bub1 Ralgps1 Gsdmd Trim47 Ppp1r26 Smad2 Fam50a Speg Zbp1 Kctd1 Eif2d Shcbp1l Vps18
Gorasp1 Tatdn1 Rhbdd3 Baalc Zcrb1 Agtrap Paxip1 Cracr2a Shb Arhgap22 Rnf215 Nol6 Gbp4 Hnrnpl Osgin1 Ndrg2 Usp20 Chchd5 Sdhaf2 Bmyc Hmcn2 H2az2 Adamts8 Brd1 Plrg1
P3h3 Pnp Slc39a6 Thap7 Stum Traf5 Smad3 Mtx3 Clasp2 Med7 Ifi206 Coro1c Ctu2 Fbxo4 Chchd6 Tbc1d9b Dtx3 H3c1 Gimap7 Nol12 Zfp770 Prkx Gm11146 Gtf2e1 Map7d1
Col23a1 Stim1 Ier5l Mrpl41 Srsf6 Nudt17 Srfbp1 Ccdc18 Nars2 Setd5 Pofut1 Ccdc93 Nmral1 Parp6 Rcor3 Polq Pla2g12a Ppme1 Icos Snx5 Ppm1j Gse1 Ankrd34b Odf2l Tsc22d2
Snapc1 Ccr1 Zdhhc18 Muc1 Fam13c Fbl Bag3 Atp5pd Tmod3 Cmpk2 Fads2 Josd2 G6pc3 A730061H03Rik Socs3 Zfp386 Zgpat Ripor2 BC029722 Miga1 Racgap1 Dhx40 Aqr Haghl Fam221a
Phf3 Entr1 Lhfpl7 Haus1 Cwc27 Fam216a Bet1l Tmem14a Capns1 Fbxo27 Klc4 Zfp810 Prss46 App Zfp959 Nf1 Ccdc187 Strn3 Rnf19a Pim2 Kbtbd3 Shank1 Rps4x 2310009B15Rik Lrba
Zswim3 Trir Slc7a8 Chsy1 Ccdc186 Zfp24 Enthd1 Ppp1r13b Mbtd1 Gm2174 Pde4b Ptpn12 Rab18 Malt1 Dipk1b Ndufb8 Haus4 Map2k1 Pmvk Polr1has Nin Ppcs Ppat Zfp523 Cstf3
Rcc1 Dohh Nudt9 Serinc5 Flvcr1 Opa1 Pdcd5 Xrn1 Chordc1 Itgb1bp2 Rab1a Rps27 Per1 Tgfa Herc2 Fuz Ndufs3 Rnf32 Wif1 Trim3 Rasa1 Ccdc22 Abhd8 Trappc8 Rfx2
Atg16l2 Pdzd2 Gngt2 Zscan22 Ppm1k Fbxl3 Elk4 Traj26 Gm10521 Taf3 Tmem231 Pram1 Dhx36 Vamp3 Pkig Gpsm1 Lin7b Endog Lrpprc Sbf1 Crebl2 Mcoln1 Slc35a3 Tmem94 Tent5d
Smox Arhgap17 Rad9b Cbx1 Klrc2 Cyb5r1 Mrps34 Abhd15 Lcorl Rab7 Gm43302 Gls Chd8 Jpt1 Klhl38 Lsmem1 Cxcl16 P2rx4 Bub1b Arfgef1 Prpf19 Galr3 Ddx19a Cox18 Kbtbd4
Plxnc1 Cyfip1 Kif23 Tmem9b Pcx Neu1 Dcp2 Atp13a3 Bltp1 Srl Kdelr2 Naa20 Slc29a2 Bcl2l13 Tbc1d10a Ergic3 Tmem123 Atf2 Tmco1 Prx Rarg Nlrp1b Commd9 Mrpl1 Ppa1
Nr2f6 Det1 Zscan26 Srsf2 Rab22a Il1r1 Tmem183a Foxp1 Syncrip Dhdds Tmem79 Mcrs1 Rab8a Kdm5b Osbpl1a Srd5a1 Dip2b Angptl3 Lats1 Trib3 Galnt6 Mrpl46 Dock7 Ciz1 Spsb1
Slc25a33 Tdrd7 Mcrip1 Fcrl1 Ddit4 Hscb Rps10 Usp48 Zdhhc9 Tm4sf19 Elovl1 Rps17 Zfp677 Fkbp2 Zfp940 Eif3c Tns3 Slc61a1 Kcnb1 Tigit Polr2e BC025920 Klk1b11 Hfm1 Rab32
Atp5f1c Fry Adra1a Cntrob Map3k4 Cnnm3 Kmt2d Agrn Ndfip1 Setd2 Sec31a Timm10 Cebpzos Ppp1r37 Syce2 Zfp839 Nrde2 Pisd Pear1 Lrrc51 Pimreg Mpv17 Phxr2 Cdc40 Cog1
Polr2f Jmjd7 Zfp263 Sec16b Gm10382 Dnai3 Reep6 Ehd4 Mybl2 Zc3h7a Clec2d Srrm1 Ccng1 Banf1 Ikzf4 H6pd Fus Mrpl30 Cemip Ppib Ptpn2 Hnrnph2 Msl3l2 Aacs Arfgap2
Slc50a1 Rexo4 Edem1 Lyzl1 Mgat5b Ikzf3 Il21 Tdp1 Tmem205 Pdzd8 Mapre2 Acadl Aox1 Acsl3 Chmp6 Otud5 Szt2 Samd8 Acbd5 Aven Dars1 Pex5 Angpt4 Rptor Opa3
Cdca2 Radil Cltc Zbtb37 Spdya Zmynd12 Serpinb9 Mtrr Pex13 Armc10 Thoc2 Ap1g2 Slc35e2 Mlh1 Trappc1 Smad4 Gipc1 Ctdp1 Tmub2 Them4 Sirt4 Sdhc Terb2 Disp1 Tmem234
Mrpl2 Pom121 Hint3 Nemf Zc3h13 Rgl2 Cd1d1 Pik3r2 Nenf Stat3 Rpl28 Bmi1 Ajuba Dgat1 Champ1 Ift70b Mex3c Rsl1 Timm13 Ddx21 Cenpo Haus3 Fastkd2 Gm16181 Pigk
Tshr Cpsf2 Rsph3a Papln Dnm2 Hacd3 Acap2 Itpkc Uba6 Ctps2 Lpin1 Commd1b Nphp4 Alpk1 Fanca Trim34a Drd1 Pip4k2c Cntln Pigm Bdh1 Tmem131l Terf2 Kmt2a Tmem39a
Slc36a4 Rrbp1 Epb41l2 Slc9a8 Fscn1 Cdr2 Ctsc Synj2 Kpnb1 Ints7 Ncbp2as2 Atad2b Raph1 Piga Fam76b Apba3 Samtor Rhog Dcdc2a Dus2 Ssr2 Gmpr2 Cdc7 Zfand3 Atp6v1c1
Atp6v0c Wasf2 Snrpd2 Cdc42ep4 Slfn9 Ext2 Strap Fam107b Morf4l2 Arhgap30 Gm20662 Spata13 Agfg2 Relch Gm20449 Lmbrd1 Tma16 Rps8 Zfp629 Alg12 Specc1 Pacc1 Mns1 Polr3f Nap1l4
Foxn3 Rnf123 Aprt Col27a1 Gosr1 Or12j3 Armcx5 Zfp277 Sart1 Tmem154 Ctbp2 AW554918 Nup37 Lrrc1 Nqo2 Pus10 Csrp1 Insl6 Snx18 Foxo3 Whrn Cyp11a1 Rgs1 Drc10 Eif2ak1
Faap24 Casp8ap2 Ripor1 Rpl8 Gja1 Klf11 Fntb Sphk2 Usp31 Pygb Plekhm3 Marcksl1 Wdr33 Wars1 Epb41l1 Dag1 Stk4 Zfp174 Zfp429 Lrrc56 Mfsd2b Avpi1 Rdh14 Rasa4 Pcbp2
AI987944 Klf7 Park7 Bend6 Zmym4 Zbtb24 Zfp867 Gmps Rap2c Pdxdc1 Rad17 Tgs1 Fbxo5 Alyref Mctp1 Gba2 Flrt3 Duoxa2 Rgs8 Borcs7 Zfp672 Map3k1 Amhr2 Gfus Pitpnm1
Plscr1 Gm37988 Ptgr3 Bola1 Fam32a H2ac15 Smndc1 Macrod2 Hsd17b12 Kmt5b Ralgapa2 Stk10 Tap1 Arl5c Tent4a Gtf2f1 Vps72 Zfp438 Ndufv2 Ppard Cyp20a1 Rabggtb Mrpl34 Haus8 Fubp1
Lkaaear1 Cilk1 Git1 Il16 Cdk12 Auh Htra1 Itgb5 Ttc9 Tab2 Cmtr1 Mrpl28 Cmas Smcr8 H2ac22 Ilf2 Usp21 Smpd3 Sfswap Smg9 Zfp410 Med16 Gm29394 Klhl6 Ppp1r3f
Htra2 Tmem161b Mlf2 Snx33 Fbxo31 Mms19 Mon2 4930558K02Rik Abhd2 Rph3a Zbtb7b Prmt3 9930022D16Rik Stk39 H2-M3 Adsl Plk4 Ythdf3 Abhd16a Gpatch2 Plekhh3 Gipr Slc33a1 Trim32 Ibtk
Junb Coa5 Vps26a Tcerg1 Hip1 Hdac1 Rrp36 Cd300ld Nek2 Lrrn4cl Mpzl1 Relb Psmc3ip Ndfip2 2810408A11Rik Rpl11 Ift57 Fam3a Prdm4 Arl15 H2-T23 Cdadc1 Bmpr2 Cdc73 Prkca
Otulinl Cox19 Txnrd3 Rock2 Cbs Gga2 Cyb5b Pdcd6 Foxn2 Fbxw5 Mxd4 Hsph1 Tbcd Pdp1 Dcun1d3 Prcp Ccdc157 Styx Nampt Phf21b Fzd7 Zfp119a Spata6 Alas1 Chchd2
Tirap Cd22 Xpnpep3 Clec4g Ift22 Slc35h1 Scp2 Gm10300 Pqbp1 Etfdh Castor2 Wdr91 Tnik Cyria Mrm1 Sema3f Smchd1 Asb4 Pfkfb3 Acvr1b Shcbp1 Mrpl52 Naaa Ap4m1 Tpx2
Iqce Mrm3 Plekhb1 Igf2r Fkbp7 Rbm34 Tyw2 Bahcc1 Arhgef11 Ddias Ano8 Rbp7 U2af1 Uvssa Hes1 Fli1 Jmjd6 Zfp51 Fundc2 Dipk2a Rangap1 Snapc3 Tnfrsf1b Sc5d Sowahc
L3mbtl2 Mutyh Usp47 Aloxe3 Serpinb6a Mrpl27 Hddc3 Gm9949 Pecam1 Gm28919 Pdcd11 C1galt1 Tmem141 Atg4b Acp1 Utp3 Stoml2 Asf1a Mamdc4 Rtcb Ampd2 Txlnb H1f8 Ddx39a Clasp1
Mtfp1 Cbr3 Med21 Zc3h12c Lsr Fndc3b Ofd1 Zfp809 Chadl Rbfox2 Casc3 Pcca Uqcrh Nifk Tob1 Nfs1 Mfap3 Eif3b Tlk1 Cdk17 Taok3 Osbpl8 Fbxl13 Zfp1008 Stx1a
Dtd1 Camsap1 Gng10 Bckdhb Galnt10 Tango2 Zranb3 Sntg1 Ttc38 Ubald2 Parp12 Anxa2 Prps1l3 Sephs2 Mtrf1l Anapc13 Fbxl21 Lypla1 Hal Bmpr1a Mettl25b Phb1 Atp2b1 Trim65 Dusp2
Abraxas2 Uvrag Dpp8 Btaf1 Cdc20 D930020B18Rik Sppl2b Thbd Mblac1 H2ac11 Ccl6 Selenof Ache Lrp12 Dzank1 Elavl1 Fbxo38 Gm11175 Parp2 Zgrf1 Gphr Rnf11 Ppp1r16a Hs3st3b1 Creb3
Selenoh Nudt5 Tmem59 Bicdl1 Atf7ip Pex26 Abi3 Map2k5 Yes1 Arl13b Txnl4a Lcp1 Dmap1 Mrps33 Immp1l Zfp7 Bckdha Sdccag8 Metrn Tmbim4 Capzb Ppp1r9a Flnb Bap1 Hrob
Dpm1 Tmem62 Nelfa Spag7 4930519P11Rik Tmx2 Wdr24 Purg Tagap1 Kdm4c Pes1 Tbc1d10b Socs4 Itga3 Dnajc7 Capza1 Hyls1 Gm20431 Klhl9 Nhej1
